Gene set: GOBP_G_PROTEIN_COUPLED_OPIOID_RECEPTOR_SIGNALING_PATHWAY
Species: Mus musculus
Database: MSigDB 2026.2.Mm, GO biological process
Description: G protein-coupled opioid receptor signaling pathway
Exact source: GO:0038003

Members (23):
- Mrgprx2 (MAS-related GPR, member X2)
- Mrgpra9 (MAS-related GPR, member A9)
- Penk (preproenkephalin)
- Mrgprb4 (MAS-related GPR, member B4)
- Mrgprb8 (MAS-related GPR, member B8)
- Ppp1r9b (protein phosphatase 1, regulatory subunit 9B)
- Mrgpra2a (MAS-related GPR, member A2A)
- Itgb3 (integrin beta 3)
- Mrgprb3 (MAS-related GPR, member B3)
- Adcy8 (adenylate cyclase 8)
- Mrgpra3 (MAS-related GPR, member A3)
- Syp (synaptophysin)
- Mrgpra4 (MAS-related GPR, member A4)
- Oprd1 (opioid receptor, delta 1)
- Mrgprb2 (MAS-related GPR, member B2)
- Mrgprb5 (MAS-related GPR, member B5)
- Arrb2 (arrestin, beta 2)
- Npbwr1 (neuropeptides B/W receptor 1)
- Oprl1 (opioid receptor-like 1)
- Oprm1 (opioid receptor, mu 1)
- Sigmar1 (sigma non-opioid intracellular receptor 1)
- Mrgprb1 (MAS-related GPR, member B1)
- Oprk1 (opioid receptor, kappa 1)
